Disease: short bowel syndrome
Species: Rattus norvegicus
Database: Alliance of Genome Resources disease annotations
Description: An intestinal disease that is characterized by a reduced ability to absorb nutrients due to the physical loss or the loss of function of a portion of the small and/or large intestine.
Identifier: DOID:10605
Synonyms: CLMP-RELATED CONDITION; congenital short bowel syndrome; congenital short bowel syndrome 1; CONGENITAL SHORT BOWEL SYNDROME, AUTOSOMAL RECESSIVE; CSBS; short gut syndrome
Parent terms: is a intestinal disease; is a Postoperative Complications; is a Malabsorption Syndromes
Evidence codes: IDA direct assay; IEA electronic annotation; IEP expression pattern

Associated genes (4):
- Lep (leptin): implicated, IDA PMID:19730157
- Clmp (CXADR like cell adhesion molecule): implicated via orthology, IEA based on CLMP (Hsa)
- Insr (insulin receptor): marker, IEP PMID:19847442
- Lepr (leptin receptor): marker, IEP PMID:19730157
